Organism: Homo sapiens
Source: Harmonizome dataset DisGeNET Gene-Phenotype Associations
Set type: phenotype
Association: gene-phenotype associations curated from genetic association studies
Measurement: genetic association by data aggregation from genome-wide association and other genetic association studies

Genes (10):
- ITGAM (integrin subunit alpha M)
- MMP9 (matrix metallopeptidase 9)
- MMP3 (matrix metallopeptidase 3)
- HLA-DQB1 (major histocompatibility complex, class II, DQ beta 1)
- HMOX1 (heme oxygenase 1)
- PF4 (platelet factor 4)
- PTPRC (protein tyrosine phosphatase receptor type C)
- IL6 (interleukin 6)
- SELP (selectin P)
- HLA-DRB1 (major histocompatibility complex, class II, DR beta 1)

Set: Pathological Dilatation
Link: https://www.disgenet.org/browser/0/1/0/C0012359
